increased sensory neuron number
Mus musculus (genes given as human orthologs), Harmonizome dataset MPO Gene-Phenotype Associations

greater than normal numbers of cells that innervate an effector (muscle or glandular) tissue and are responsible for transmission of sensory impulses (Mammalian Phenotype Ontology, MP_0006006)

Link: http://www.informatics.jax.org/searches/Phat.cgi?id=MP:0006006
Set type: phenotype
Association: gene-phenotype associations from phenotyping studies of knockout mice
Measurement: association by various assays depending on phenotype

Genes (36):
EYA1, CHD7, FGFR1, GSDME, RORB, PRPH2, FOXN4, POU4F2, JAG2, ATOH7, PTK7, GFI1, NRL, HES1, PTF1A, KIF5C, NGFR, EMX2, FGFR3, DSCAM, BARHL2, DSCAML1, NR2F1, NOTCH1, HES5,
SIX1, NEUROD1, VANGL2, PDCD1, GDF11, NOG, PANX1, BAX, CDKN1B, JAG1, SPRY2
